Trachea-macrophage
Homo sapiens, Enrichr library Tabula Sapiens

Set type: marker genes of a cell type
Resource: https://tabula-sapiens-portal.ds.czbiohub.org/

Genes (100):
- ACTG1 (actin gamma 1)
- AIF1 (allograft inflammatory factor 1)
- ATP5F1E (ATP synthase F1 subunit epsilon)
- B2M (beta-2-microglobulin)
- C1QA (complement C1q A chain)
- C1QB (complement C1q B chain)
- C1QC (complement C1q C chain)
- CD63 (CD63 molecule)
- CD74 (CD74 molecule)
- CST3 (cystatin C)
- CTSB (cathepsin B)
- CTSD (cathepsin D)
- CTSS (cathepsin S)
- CXCL8 (C-X-C motif chemokine ligand 8)
- CYBA (cytochrome b-245 alpha chain)
- EEF1A1 (eukaryotic translation elongation factor 1 alpha 1)
- FCER1G (Fc epsilon receptor Ig)
- FOS (Fos proto-oncogene, AP-1 transcription factor subunit)
- FTH1 (ferritin heavy chain 1)
- FTL (ferritin light chain)
- GAPDH (glyceraldehyde-3-phosphate dehydrogenase)
- GPX1 (glutathione peroxidase 1)
- H3-3A (H3.3 histone A)
- H3-3B (H3.3 histone B)
- HLA-A (major histocompatibility complex, class I, A)
- HLA-B (major histocompatibility complex, class I, B)
- HLA-DPA1 (major histocompatibility complex, class II, DP alpha 1)
- HLA-DRA (major histocompatibility complex, class II, DR alpha)
- HLA-DRB1 (major histocompatibility complex, class II, DR beta 1)
- HLA-DRB5 (major histocompatibility complex, class II, DR beta 5)
- IL1B (interleukin 1 beta)
- ITM2B (integral membrane protein 2B)
- LYZ (lysozyme)
- MT-ATP6 (mitochondrially encoded ATP synthase 6)
- MT-CO1 (mitochondrially encoded cytochrome c oxidase I)
- MT-CO2 (mitochondrially encoded cytochrome c oxidase II)
- MT-CO3 (mitochondrially encoded cytochrome c oxidase III)
- MT-CYB (mitochondrially encoded cytochrome b)
- MT-ND1 (mitochondrially encoded NADH dehydrogenase 1)
- MT-ND2 (mitochondrially encoded NADH dehydrogenase 2)
- MT-ND3 (mitochondrially encoded NADH dehydrogenase 3)
- MT-ND4 (mitochondrially encoded NADH dehydrogenase 4)
- MT-ND5 (mitochondrially encoded NADH dehydrogenase 5)
- MYL6 (myosin light chain 6)
- NFKBIA (NFKB inhibitor alpha)
- NPC2 (NPC intracellular cholesterol transporter 2)
- OAZ1 (ornithine decarboxylase antizyme 1)
- PFN1 (profilin 1)
- PTMA (prothymosin alpha)
- RPL11 (ribosomal protein L11)
- RPL12 (ribosomal protein L12)
- RPL18A (ribosomal protein L18a)
- RPL19 (ribosomal protein L19)
- RPL21 (ribosomal protein L21)
- RPL26 (ribosomal protein L26)
- RPL28 (ribosomal protein L28)
- RPL30 (ribosomal protein L30)
- RPL32 (ribosomal protein L32)
- RPL34 (ribosomal protein L34)
- RPL37 (ribosomal protein L37)
- RPL37A (ribosomal protein L37a)
- RPL39 (ribosomal protein L39)
- RPL41 (ribosomal protein L41)
- RPL9 (ribosomal protein L9)
- RPLP1 (ribosomal protein lateral stalk subunit P1)
- RPLP2 (ribosomal protein lateral stalk subunit P2)
- RPS11 (ribosomal protein S11)
- RPS13 (ribosomal protein S13)
- RPS14 (ribosomal protein S14)
- RPS15 (ribosomal protein S15)
- RPS15A (ribosomal protein S15a)
- RPS16 (ribosomal protein S16)
- RPS18 (ribosomal protein S18)
- RPS19 (ribosomal protein S19)
- RPS2 (ribosomal protein S2)
- RPS23 (ribosomal protein S23)
- RPS24 (ribosomal protein S24)
- RPS27 (ribosomal protein S27)
- RPS27A (ribosomal protein S27a)
- RPS28 (ribosomal protein S28)
- RPS29 (ribosomal protein S29)
- RPS3A (ribosomal protein S3A)
- RPS6 (ribosomal protein S6)
- RPS8 (ribosomal protein S8)
- RPS9 (ribosomal protein S9)
- S100A11 (S100 calcium binding protein A11)
- S100A4 (S100 calcium binding protein A4)
- S100A6 (S100 calcium binding protein A6)
- S100A8 (S100 calcium binding protein A8)
- S100A9 (S100 calcium binding protein A9)
- SERF2 (small EDRK-rich factor 2)
- SH3BGRL3 (SH3 domain binding glutamate rich protein like 3)
- SRGN (serglycin)
- TMSB10 (thymosin beta 10)
- TMSB4X (thymosin beta 4 X-linked)
- TPT1 (tumor protein, translationally-controlled 1)
- TYROBP (transmembrane immune signaling adaptor TYROBP)
- UBA52 (ubiquitin A-52 residue ribosomal protein fusion product 1)
- VIM (vimentin)
- ZFP36 (ZFP36 zinc finger CCCH-type)
